# plasmacytoid dendritic cell, lung

Organism: Homo sapiens
Source: Human Reference Atlas ASCT+B tables
Organ: lung

Gene markers (11):
PTPRC, FCER1G, CLEC7A, CD53, CLEC4C, NRP1, C1orf162, CORO1A, CXCR3, HLA-DRB1, IL3RA

Protein markers (1):
PTPRC

Located in: immune system of respiratory tract
